microRNA set: NONHSAG048419
Species: Homo sapiens
Database: miEAA, NPInter mature

microRNAs (79):
hsa-miR-103a-2-5p hsa-miR-106a-3p hsa-miR-1224-3p hsa-miR-135b-5p hsa-miR-139-3p hsa-miR-141-3p hsa-miR-144-3p hsa-miR-151a-3p hsa-miR-155-3p hsa-miR-15b-5p hsa-miR-16-1-3p hsa-miR-185-3p hsa-miR-186-3p hsa-miR-195-3p hsa-miR-19b-1-5p hsa-miR-200a-5p hsa-miR-200b-5p hsa-miR-200c-3p hsa-miR-208a-3p hsa-miR-208b-3p hsa-miR-21-3p hsa-miR-219a-5p hsa-miR-25-3p hsa-miR-299-3p hsa-miR-302a-3p
hsa-miR-302b-3p hsa-miR-302d-3p hsa-miR-30b-3p hsa-miR-30d-3p hsa-miR-30e-3p hsa-miR-320b hsa-miR-320c hsa-miR-320d hsa-miR-338-3p hsa-miR-340-5p hsa-miR-3529-5p hsa-miR-363-5p hsa-miR-365a-3p hsa-miR-365b-3p hsa-miR-367-3p hsa-miR-372-3p hsa-miR-373-3p hsa-miR-376c-3p hsa-miR-379-3p hsa-miR-410-3p hsa-miR-424-5p hsa-miR-429 hsa-miR-4306 hsa-miR-431-5p hsa-miR-433-3p
hsa-miR-4429 hsa-miR-4458 hsa-miR-4500 hsa-miR-4644 hsa-miR-4782-5p hsa-miR-491-3p hsa-miR-495-3p hsa-miR-497-3p hsa-miR-499a-3p hsa-miR-503-3p hsa-miR-519d-3p hsa-miR-520a-5p hsa-miR-520b-3p hsa-miR-520c-3p hsa-miR-520d-5p hsa-miR-520e-3p hsa-miR-520f-3p hsa-miR-526b-3p hsa-miR-542-3p hsa-miR-543 hsa-miR-5688 hsa-miR-582-3p hsa-miR-590-3p hsa-miR-7-2-3p hsa-miR-758-3p
hsa-miR-9-5p hsa-miR-92a-1-5p hsa-miR-92b-3p hsa-miR-93-3p
